GO term: box C/D snoRNP assembly
Species: Saccharomyces cerevisiae S288C
Database: Gene Ontology annotations
Description: The aggregation, arrangement and bonding together of proteins and a box C/D snoRNA to form a box C/D small nucleolar ribonucleoprotein (snoRNP) complex.
Identifier: GO:0000492
Synonyms: box C/D small nucleolar ribonucleoprotein complex assembly
Parent terms: is a small nucleolar ribonucleoprotein complex assembly
Aspect: biological process
Evidence codes: EXP inferred from experiment; IBA biological aspect of ancestor; IDA direct assay; IEA electronic annotation; IMP mutant phenotype

Genes annotated directly (9):
- BCD1 (Bcd1p): involved in, IDA PMID:31537647; IBA
- HIT1 (Hit1p): involved in, IMP PMID:25170085; IBA
- HSC82 (Hsp90 family chaperone HSC82): involved in, IMP PMID:18268103; IEA
- HSP82 (Hsp90 family chaperone HSP82): involved in, IMP PMID:18268103; IEA
- PIH1 (Pih1p): involved in, EXP PMID:18268103; IMP PMID:18268103; IBA
- RSA1 (Rsa1p): involved in, IMP PMID:25170085
- RVB1 (RuvB family ATP-dependent DNA helicase pontin): involved in, EXP PMID:18268103; IMP PMID:18268103; IBA; IEA
- RVB2 (RuvB family ATP-dependent DNA helicase reptin): involved in, IMP PMID:11604509; EXP PMID:18268103; IMP PMID:18268103; IBA; 1 more
- TAH1 (Tah1p): involved in, EXP PMID:18268103; IMP PMID:18268103

Complexes and other annotated entities (1):
- R2TP co-chaperone complex: involved in, EXP PMID:18268103
